Organism: Canis lupus familiaris
Source: Gene Ontology annotations
Aspect: biological process
Evidence codes: IEA electronic annotation

Genes annotated directly (1):
- FGGY (FGGY carbohydrate kinase domain containing): involved in, IEA

Further genes annotated to more specific terms (10):
- CBR2 (carbonyl reductase 2)
- DCXR (dicarbonyl and L-xylulose reductase)
- DHDH (dihydrodiol dehydrogenase)
- G6PD (glucose-6-phosphate dehydrogenase)
- OTOG (otogelin)
- OTOGL (otogelin like)
- RBKS (ribokinase)
- RPIA (ribose 5-phosphate isomerase A)
- UXS1 (UDP-glucuronate decarboxylase 1)
- XYLB (xylulokinase)

GO term: pentose metabolic process
The chemical reactions and pathways involving a pentose, any monosaccharide with a chain of five carbon atoms in the molecule.
Identifier: GO:0019321
Synonyms: pentose metabolism
Parent terms: is a monosaccharide metabolic process
Child terms with annotated genes: xylulose metabolic process (3); D-ribose metabolic process (2); pentose biosynthetic process (1); pentose catabolic process (2); arabinose metabolic process (2); D-xylose metabolic process (3)
